Organism: Homo sapiens
Source: Enrichr library Elsevier Pathway Collection
Set type: genes taking part in a curated pathway
Resource: http://www.transgene.ru/disease-pathways/

Genes (33):
BRCA2, BARD1, TADA3, SMARCD2, SMARCD1, BRIP1, PARP2, SMARCC2, NBN, PARP1, SMARCD3, MSH3, ACTL6A, MRE11, TADA2A, ACTL6B, RAD51, MSH6, ACTB, MLH1, KAT2A, MYSM1, RAD50, PALB2, ATRX,
KAT2B, ARID1A, BRCA1, ARID2, SMARCB1, SMARCC1, MSH2, SMARCA4

Gene set: DNA Repair and Chromatin Remodeling Block in Pancreatic Neoplasms
